GO term: GTP cyclohydrolase I activity
Species: Sus scrofa
Database: Gene Ontology annotations
Description: Catalysis of the reaction: GTP + H2O = 7,8-dihydroneopterin 3'-triphosphate + formate + H+.
Identifier: GO:0003934
Parent terms: is a GTP cyclohydrolase activity
Aspect: molecular function
Evidence codes: IBA biological aspect of ancestor; IEA electronic annotation

Genes annotated directly (1):
- GCH1 (GTP cyclohydrolase 1): enables, IEA; IBA
